# phosphodiesterase decapping endonuclease activity

Organism: Aspergillus nidulans FGSC A4
Source: Gene Ontology annotations
Aspect: molecular function
Evidence codes: IEA electronic annotation

Catalysis of the removal of the cap from an unmethylated 5'-end capped RNA resulting in the release of the entire cap structure (GpppN) and a 5' monophosphorylated RNA.

Genes annotated directly (2):
- ANIA_06251 (polyphosphatase DDP1): enables, IEA
- rai1: enables, IEA

Identifier: GO:1990174
Parent terms: is a RNA endonuclease activity producing 5'-phosphomonoesters, hydrolytic mechanism
